Organism: Sus scrofa
Source: Gene Ontology annotations
Aspect: molecular function
Evidence codes: IEA electronic annotation

Genes annotated directly: enables, IEA (5):
B4GALT1, LOC397380, B4GALT2, B4GALT7, B4GALT3

GO term: beta-N-acetylglucosaminylglycopeptide beta-1,4-galactosyltransferase activity
Catalysis of the reaction: UDP-galactose + N-acetyl-beta-D-glucosaminylglycopeptide = UDP + beta-D-galactosyl-(1->4)-N-acetyl-beta-D-glucosaminylglycopeptide.
Identifier: GO:0003831
Parent terms: is a UDP-galactosyltransferase activity
